Transcription factor: ZIC3 (Zic family zinc finger 3)
Species: Homo sapiens
Database: TFLink, small- and large-scale evidence

Targets (1):
- NPPA (natriuretic peptide A)
